Organism: Homo sapiens
Source: ChEA3 tissue library, colon
Content: genes co-expressed with the factor in samples of this tissue

Co-expressed genes (300):
FBXO24, FBXW10, TRIM73, PDCD6IPP2, DNAL1, MTO1, AP4S1, ZNF431, C2orf92, ZNF791, DNAH2, CA5B, TMEM116, KIAA2012, SAG, MLANA, MOBP, ZNF788P, DENND2C, ZNF430, FAM228B, KCNB1, CORIN, SSTR2, HNRNPA1P54,
PGBD4, PLEKHD1, ZBTB8B, C12orf60, NRDE2, ZNF426, PDE12, ZNF891, NPFFR1, DNTTIP2, PKD1L2, ZNF527, CCDC144CP, NWD1, RPS6KA5, TMEM192, SLC35E3, RP11-307A17.2, ZNF557, P2RX5-TAX1BP3, GPR157, ZNF445, AC110926.4, CCDC30, ZNF26,
FAM227A, CYB5R5, ST8SIA5, ZNF8, ZNF382, TCF23, RP11-586D19.1, MCF2L2, FAM153CP, SCD5, RILPL1, WHAMMP3, WDR31, ACBD7, AP3B2, CATSPERG, GPALPP1, CCDC122, KCNG4, GVQW1, CFAP74, CRX, DMC1, ZNF766, ZNF713,
CLN5, TRIM72, NME7, ZNF383, NANOG, ZBTB8A, ZNF562, TTC7B, RNF115, KLRD1, WTIP, USP49, OLA1P3, CFAP92, C2orf81, INTU, ZNF554, ZNF620, ZNF670-ZNF695, INTS6, ICA1L, RP11-169L17.3, SCAND2P, MYCBPAP, CFAP251,
KIR3DX1, HELB, KIF6, MAP3K15, TSPAN10, MYLK3, POLN, YWHAQP5, ABCA13, HTN1, ZNF850, ADGRD2, USP8, SLC4A5, ASB3, LRCH3, WDPCP, FBXO48, PPP5D1P, RNFT2, CHRNA7, BCO2, GALR1, ETFBKMT, CCDC144A,
AL023806.1, KCNA7, ZSCAN30, KYNU, FRRS1L, ATXN3, ZNF793, SLC27A5, CACNA1A, SLC4A8, MORN3, ZNF774, SCART1, SLC25A30, ZNF506, ZNF490, RP11-231P20.2, AGO3, LYRM7, GRK4, ZNF714, MED17, SLC36A2, XRCC2, CIMIP5,
ANKRD62, ZNF765, ZNF726, ARSG, PCDHGA8, CFAP97D1, CDC20B, CEACAM22P, RAB21, TNFRSF9, SHISA9, OR7D2, ZNF419, CYP1A2, FAM241A, UNC80, ZNF667, ZNF843, RP5-1000K24.2, SVOP, CCDC125, ZNF483, LIN28A, YIPF4, ZNF665,
MTRFR, SEC14L6, FBXW12, ADAM32, TMEM212, CFAP221, LDHAL6CP, IRGQ, RP11-58E21.1, CYP3A43, KIAA1328, ARL10, ZNF333, CSPG4P12, RP11-455G16.1, PDZD9, DRC8, CACNG8, CRPPA, TMC2, TEX9, MAS1, C5AR2, TERB1, CTD-2554C21.2,
NOS2P3, ABRAXAS1, LYRM4, IMPG2, CCDC127, AS3MT, LCLAT1, STK33, GADL1, SLC7A14, ANKRD18B, SLC5A5, CA5A, RHD, GTF2IP7, TAF8, FRK, ADAMTSL3, FAM221A, FTO, KIN, CCL16, SLC26A8, SLC47A1, ORC4,
RPAP2, TOGARAM2, TMEM78, CYP4F8, CATSPER2, ZNF157, DNAAF1, HAP1, METTL8, THAP6, SLC19A4P, ZNF844, SLC16A10, SCN11A, STK3, ZFP14, ZNF37BP, SLFN12L, TPTE2P2, GPR137C, CCDC27, ZKSCAN3, ATP6V0A2, HTN3, EYS,
SLC1A6, VWA5B1, CFAP107, PCDHA4, BEND2, TCTN1, SFXN2, TRMT9B, MPV17L, CA6, YAF2, POU5F2, TMEM68, FGF13, AC009060.1, C8orf34, WHAMMP2, EFCAB12, HYPK, HERC4, ORAI2, ZFP42, MIPOL1, ADAMTS16, CYSLTR1,
AACS, MSANTD1, ABCB5, PLA2G2C, RAD51D, CTB-167G5.6, MORC4, ZNF347, ZYG11A, NEDD4, TYW5, CTCFL, STRC, FNTA, UNC13C, CYP46A1, RIPPLY3, ZNF225, ZNF286B, LRRC36, KCNJ14, MAB21L3, KCNE4, TMEM213, SRD5A1

Transcription factor: ZNF674 (zinc finger protein 674)
